microRNA set: hsa01040 Biosynthesis of unsaturated fatty acids
Species: Homo sapiens
Database: miEAA, miRWalk Pathways mature

microRNAs (54):
hsa-miR-30a-5p, hsa-miR-106b-5p, hsa-miR-21-5p, hsa-miR-19b-3p, hsa-miR-421, hsa-miR-192-5p, hsa-miR-1-3p, hsa-miR-211-5p, hsa-miR-7-5p, hsa-miR-18a-3p, hsa-miR-500a-3p, hsa-miR-484, hsa-miR-26a-5p, hsa-miR-24-3p, hsa-miR-1229-3p, hsa-miR-155-5p, hsa-miR-92a-3p, hsa-miR-615-3p, hsa-miR-455-3p, hsa-miR-215-5p, hsa-miR-140-3p, hsa-miR-125a-5p, hsa-miR-98-5p, hsa-miR-324-5p, hsa-miR-193b-3p,
hsa-miR-30c-5p, hsa-let-7e-5p, hsa-miR-197-3p, hsa-miR-16-5p, hsa-miR-744-5p, hsa-miR-191-5p, hsa-miR-185-5p, hsa-miR-324-3p, hsa-miR-149-5p, hsa-miR-221-3p, hsa-miR-92b-5p, hsa-miR-124-3p, hsa-miR-335-5p, hsa-miR-10a-5p, hsa-miR-26b-5p, hsa-let-7b-5p, hsa-miR-652-3p, hsa-miR-328-3p, hsa-miR-181a-5p, hsa-miR-93-5p, hsa-miR-331-3p, hsa-miR-423-3p, hsa-miR-204-5p, hsa-miR-361-5p, hsa-miR-17-5p,
hsa-miR-877-3p, hsa-miR-17-3p, hsa-miR-30b-5p, hsa-miR-874-3p
